negative regulation of lymphocyte chemotaxis
Mus musculus, Gene Ontology annotations

Any process that stops, prevents or reduces the frequency, rate or extent of lymphocyte chemotaxis.

Identifier: GO:1901624
Synonyms: down regulation of lymphocyte chemotaxis; down-regulation of lymphocyte chemotaxis; downregulation of lymphocyte chemotaxis
Parent terms: is a negative regulation of leukocyte chemotaxis; is a regulation of lymphocyte chemotaxis; is a negative regulation of lymphocyte migration
Regulates: negatively regulates lymphocyte chemotaxis
Child terms with annotated genes: negative regulation of natural killer cell chemotaxis (2)
Aspect: biological process
Evidence codes: IEA electronic annotation; ISO sequence orthology

Genes annotated directly (1):
- Padi2 (peptidyl arginine deiminase, type II): involved in, IEA; ISO

Further genes annotated to more specific terms (2):
- Ccl2 (C-C motif chemokine ligand 2)
- Klrk1 (killer cell lectin-like receptor subfamily K, member 1)
